# PMC8637562-MOL2-15-3578-s005.xlsx-Sheet1-Supplementary Table 2 Up-regulated Genes In Ascites-Derived Spheroids Compared With Tumor Tissue

Organism: Homo sapiens
Source: Enrichr library Rummagene signatures
Set type: gene sets mined from supplementary tables of open-access papers
Resource: https://rummagene.com/

Labelled up (345):
ABLIM2, ABRACL, ACTRT3, ADGRF4, ADRA1A, AGR3, AIF1L, ANGPTL4, ANKRD2, ANKRD37, ANO8, ANXA1, ANXA11, ANXA2, ANXA2P2, ANXA8, ANXA8L1, APH1A, APOA1, ARC, ARHGAP23, ARL2BP, ARPP21, ATF3, ATG101,
ATG9B, ATP5F1E, ATP5F1EP2, ATP5MC3, ATP5ME, ATP5PB, ATP6V0B, ATP6V1C2, AVPI1, B3GALT4, B4GALT5, BAIAP2, BARX2, BCAS1, BICDL1, BIK, BLOC1S4, BLVRB, CACFD1, CACNG4, CAPG, CAPN1, CCDC51, CCDC9B, CCSER1,
CD163, CD24, CD9, CDKN2AIP, CGN, CHCHD2, CHCHD2P9, CHST4, CISD3, CKB, CLDN23, CLDN3, CLDN4, CLDN7, CLIC5, COMTD1, COX14, COX17, COX6A1, COX6C, COX7A2, COX7A2P2, COX7C, COX8A, CRACDL,
CRB3, CSRNP1, CST6, CTSE, CYC1, CYP26B1, CYP51A1, DCTPP1, DCUN1D5, DDIT3, DHRS9, DNAJA4, DNAJB1, DOHH, DOK7, DPYS, DSG3, DUSP1, DUSP5, EDAR, EIF3C, EIF3CL, EIF5A, EIF5AL1, ELF3,
ELMO3, EMC6, EMP1, ENDOG, EPHA2, EPS8L2, FA2H, FADD, FCN1, FCN2, FGF11, FGFBP1, FKBP4, FOS, FOXH1, FRMD8, FRMD8P1, GADD45B, GALE, GAST, GCNT3, GDF15, GJB3, GJB4, GPR37,
GPR87, GPRC5A, GRHL1, GSN, H2AJ, H3-3A, H3-5, HCAR2, HCAR3, HDDC3, HSPA1A, HSPA1B, HSPA2, HSPA5, HSPB8, HSPH1, ID1, IDH2, IER2, IER5, IFITM10, IMP3, IPPK, IQCJ-SCHIP1, ITGA3,
ITPKC, JUN, KCNK1, KIF13B, KIFC2, KLF4, KLF6, KRT10, KRT13, KRT16, KRT17, KRT19, KRT7, KRT8, KRT80, LAMA5, LAMTOR4, LCN2, LIF, LIPK, LIPN, LMNA, LOXL4, LRP1B, LSM4,
MAB21L4, MACROD2, MAFK, MALL, MARCO, MFSD6L, MGAT2, MISP, MRPL14, MRPL27, MRPL33, MRPL51, MRPS12, MRPS18C, MRPS28, MRPS7, MSANTD3-TMEFF1, MT1X, MT2A, MT3, MUC21, MUC4, MYRF, NANOS1, NDUFA1,
NDUFB2, NDUFB3, NDUFB9, NEU1, NFKBIZ, NLRP2, NLRP7, NMU, NR1D1, NTMT1, NUDT1, OCLN, OGDHL, OTUD1, OVOL1, PADI1, PCBP1, PCDH1, PDF, PDZD7, PFKP, PGAM1, PGAM4, PHB1, PHLDA2,
PKP3, PLEKHA7, PLK2, PMAIP1, PMVK, PPL, PPP1R15A, PPP1R16B, PPP1R3G, PRG4, PROKR2, PRR13, PSMA5, PTGES, PTPRH, RAB20, RAB43, RAB5IF, RBKS, RHOF, RIPK4, RND3, ROMO1, RPL22L1, RPL30,
RPS21, RPS27A, RPS29, RRAD, RTN4IP1, S100A10, S100A2, S100A6, SDC1, SDC4, SDCBP2, SELENOK, SEM1, SEPHS2, SERTAD1, SFTPD, SH2D4A, SH3TC1, SINHCAF, SLC16A3, SLC25A25, SLC25A5, SLC2A1, SLC39A1, SLC39A11,
SLC3A2, SLC40A1, SLC48A1, SMIM26, SNX11, SNX8, SOWAHB, SPINT2, SPOCK2, SPR, SPSB3, SRI, SRMS, SRSF9, SRXN1, SURF1, SYT4, TACSTD2, TGM1, TGM5, TIMD4, TINAGL1, TMC6, TMEFF1, TMEM141,
TMEM151A, TMEM160, TMEM186, TMEM208, TMEM238, TMEM256, TMEM45B, TNFRSF11B, TNFSF9, TOMM7, TPPP, TRAF4, TREM1, TRIAP1, TRIB1, TRIM16, TRIM16L, TSPAN31, TTC9, TUBA1B, TUBA1C, TUBB3, TUFT1, UBC, UBL5,
ULBP1, ULBP2, ULBP3, UPK1B, UPK2, UPP1, UQCC4, UQCRH, UQCRHL, UQCRQ, VAMP8, WNT9A, YRDC, ZC3H12A, ZDHHC11, ZDHHC11B, ZFAND2A, ZFPL1, ZGPAT, ZNF185

Study: PMC8637562
